# synaptic vesicle endocytosis

Organism: Mus musculus
Source: miEAA, miRPathDB GO Biological process mature

microRNAs (1):
mmu-miR-3964
